# hepatitis B

Organism: Drosophila melanogaster
Source: Alliance of Genome Resources disease annotations
Evidence codes: IEA electronic annotation

A viral hepatitis that results in inflammation located in liver, has material basis in Hepatitis B virus (Orthohepadnavirus hominoidei), which is transmitted by sexual contact, blood transfusions, or fomites like needles or syringes. The infection has symptom fever, fatigue, loss of appetite, nausea, vomiting, abdominal pain, clay-colored bowel movements, joint pain, and jaundice.

Associated genes (40):
- arm (armadillo): marker via orthology, IEA based on CTNNB1 (Hsa)
- Blimp-1 (Blimp-1): marker via orthology, IEA based on PRDM1 (Hsa)
- cact (cactus): implicated via orthology, IEA based on NFKBIA (Hsa)
- CAH7 (Carbonic anhydrase 7): implicated via orthology, IEA based on CA9 (Hsa)
- CAH9 (Carbonic anhydrase 9): implicated via orthology, IEA based on CA9 (Hsa)
- CG1640 (uncharacterized protein): marker via orthology, IEA based on GPT (Hsa)
- CG4849 (uncharacterized protein): implicated via orthology, IEA based on EFTUD2 (Hsa)
- CG7560 (uncharacterized protein): implicated via orthology, IEA based on MTHFR (Hsa)
- CycD (Cyclin D): marker via orthology, IEA based on CCND2 (Hsa) | implicated via orthology, IEA based on CCND2 (Hsa)
- Cyp12a4 (Cytochrome P450 12a4): implicated via orthology, IEA based on CYP27B1 (Hsa)
- Cyp12a5 (Cytochrome P450 12a5): implicated via orthology, IEA based on CYP27B1 (Hsa)
- Cyp12b2 (Cytochrome P450 12b2): implicated via orthology, IEA based on CYP27B1 (Hsa)
- Cyp12c1 (Cytochrome P450 12c1): implicated via orthology, IEA based on CYP27B1 (Hsa)
- Cyp12d1-d (Cytochrome P450 12d1 distal): implicated via orthology, IEA based on CYP27B1 (Hsa)
- Cyp12d1-p (Cytochrome P450 12d1 proximal): implicated via orthology, IEA based on CYP27B1 (Hsa)
- Cyp12e1 (Cytochrome P450 12e1): implicated via orthology, IEA based on CYP27B1 (Hsa)
- Cyp301a1 (Cytochrome P450 301a1): implicated via orthology, IEA based on CYP27B1 (Hsa)
- Cyp49a1 (Cytochrome P450 49a1): implicated via orthology, IEA based on CYP27B1 (Hsa)
- fal (falten): implicated via orthology, IEA based on SAMHD1 (Hsa)
- FoxP (Forkhead box P): marker via orthology, IEA based on FOXP3 (Hsa)
- hop (hopscotch): implicated via orthology, IEA based on JAK1 (Hsa)
- Hr96 (Hormone receptor-like in 96): implicated via orthology, IEA based on VDR (Hsa)
- Keap1 (Keap1): marker via orthology, IEA based on KEAP1 (Hsa)
- msn (misshapen): marker via orthology, IEA based on MAP4K4 (Hsa)
- Myd88 (Myd88): marker via orthology, IEA based on MYD88 (Hsa)
- PEK (pancreatic eIF-2alpha kinase): marker via orthology, IEA based on EIF2AK3 (Hsa)
- PPP1R15 (Protein phosphatase 1 regulatory subunit 15): marker via orthology, IEA based on PPP1R15A (Hsa)
- Regnase-1 (Regnase 1): implicated via orthology, IEA based on ZC3H12A (Hsa)
- Stat92E (Signal-transducer and activator of transcription protein at 92E): marker via orthology, IEA based on STAT2 (Hsa)
- Sting (sting): implicated via orthology, IEA based on STING1 (Hsa)
- Tehao (tehao): marker via orthology, IEA based on TLR2 (Hsa), TLR4 (Hsa); IEA based on TLR2 (Hsa)
- Tl (Toll): marker via orthology, IEA based on TLR2 (Hsa), TLR4 (Hsa); IEA based on TLR2 (Hsa)
- Toll-9 (Toll-9): marker via orthology, IEA based on TLR2 (Hsa) | implicated via orthology, IEA based on TLR3 (Hsa)
- Ugt302K1 (UDP-glycosyltransferase family 302 member K1): implicated via orthology, IEA based on UGT1A1 (Hsa)
- Ugt35C1 (UDP-glycosyltransferase family 35 member C1): implicated via orthology, IEA based on UGT1A1 (Hsa)
- Ugt35E1 (UDP-glycosyltransferase family 35 member E1): implicated via orthology, IEA based on UGT1A6 (Hsa)
- Ugt49B2 (UDP-glycosyltransferase family 49 member B2): implicated via orthology, IEA based on UGT1A1 (Hsa)
- XRCC1 (XRCC1): implicated via orthology, IEA based on XRCC1 (Hsa)
- zfh2 (Zn finger homeodomain 2): marker via orthology, IEA based on ZFHX3 (Hsa)
- Zir (Zizimin-related): implicated via orthology, IEA based on DOCK8 (Hsa)

Identifier: DOID:2043
Synonyms: hepatitis B infection; hepatitis B virus infection
Parent terms: is a Hepadnaviridae Infections; is a Human Viral Hepatitis
